Phenotype: normal ascus morphology
Species: Schizosaccharomyces pombe
Database: PomBase single-locus phenotype annotations
Description: A phenotype characterized by normal ascus morphology, i.e. the size, shape, and structure of the ascus are normal (i.e. indistinguishable from wild type).
Identifier: FYPO:0005157
Parent terms: is a normal phenotype

Genes whose perturbation gives this phenotype (1):
- erg5 (C-22 sterol desaturase Erg5): erg5delta (deletion, microscopy) PMID:18310029
